Organism: Arabidopsis thaliana
Source: Gene Ontology annotations
Aspect: cellular component
Evidence codes: IBA biological aspect of ancestor; IEA electronic annotation

Genes annotated directly (2):
- CPA: part of, IEA; IBA
- CPB: part of, IEA; IBA

GO term: F-actin capping protein complex
A heterodimer consisting of alpha and beta subunits that binds to and caps the barbed ends of actin filaments, thereby regulating the polymerization of actin monomers but not severing actin filaments.
Identifier: GO:0008290
Parent terms: is a protein-containing complex; part of actin cytoskeleton
